Phenotype: increased protein localization to nucleus during cellular response to osmotic stress
Species: Schizosaccharomyces pombe
Database: PomBase single-locus phenotype annotations
Description: A cell phenotype observed in the vegetative growth phase of the life cycle in which the localization of a protein to the nucleus is increased during a cellular response to osmotic stress.
Identifier: FYPO:0006246
Synonyms: increased protein localisation to nucleus during cellular response to osmotic stress during vegetative growth; increased protein localization to nucleus during osmotic stress
Parent terms: is a increased protein localization to nucleus during vegetative growth

Genes whose perturbation gives this phenotype (1):
- srk1 (MAPK-activated protein kinase Srk1): srk1delta (deletion, microscopy) PMID:18272791
